# Sepsis

Organism: Homo sapiens
Source: Harmonizome dataset CTD Gene-Disease Associations
Set type: disease
Association: gene-disease associations by manual literature curation
Measurement: association by literature curation

Systemic disease associated with the presence of pathogenic microorganisms or their toxins in the blood.. Systemic inflammatory response syndrome with a proven or suspected infectious etiology. When sepsis is associated with organ dysfunction distant from the site of infection, it is called severe sepsis. When sepsis is accompanied by HYPOTENSION despite adequate fluid infusion, it is called SEPTIC SHOCK.|The presence of pathogenic microorganisms in the blood stream causing a rapidly progressing systemic reaction that may lead to shock. Symptoms include fever, chills, tachycardia, and increased respiratory rate. It is a medical emergency that requires urgent medical attention.|Septicemia caused by pyogenic microorganisms (e.g., STAPHYLOCOCCUS; BACILLUS), resulting in the formation of secondary foci of SUPPURATION and multiple ABSCESSES.|A disease of infectious agent resulting from the presence of pathogenic microbial agents, including pathogenic viruses, pathogenic bacteria, fungi, protozoa, multicellular parasites, and aberrant proteins known as prions. These pathogens are able to cause disease in animals and/or plants. Infectious pathologies are usually qualified as contagious disease (also called communicable disease) due to their potentiality of transmission from one person or species to another.|Sepsis associated with organ dysfunction distant from the site of infection. (Experimental Factor Ontology, EFO_0001420)

Genes (566):
CXCR2, HMGB1, TGFB1, LTA, LBP, TLR4, NOS3, NOS2, MMP9, TNF, IFNA2, MAPK3, ADM, IL10, ANGPT1, PROC, CASP3, MAPK1, IFNG, MIF, CSF3, IL1B, IL6, BAX, CAT,
MPO, BCL2, VEGFA, JUN, ABCC2, CDKN1A, FAS, CXCL8, SOD2, CASP9, FASLG, PTGS2, TIMP1, BCL2L1, CASP8, TP53, RELA, VCAM1, NFKB1, ABCC3, HMOX1, XIAP, IL1A, BIRC3, ICAM1,
F3, ABCC1, TNFRSF1A, CCL2, IL4, STAT1, NFKBIA, PARP1, ABCB1, ABCG2, ERBB2, TOP2A, IL12B, BIRC2, FOS, MAPK8, GADD45A, CASP1, BAK1, DDIT3, AKT1, BID, MMP1, CCN2, MMP3,
EPO, CDK2, THBS1, CSF2, MCL1, CFLAR, CCNB1, MDM2, GPX1, GPX3, EDNRB, CXCL10, EGFR, CYP3A4, SERPINE1, SPP1, EGR1, CASP2, CD14, NR3C1, PRKCD, TYMP, IGFBP3, GSTM1, TNFSF10,
COL3A1, GSTP1, CXCL1, TRAF2, HIF1A, SLC22A8, CXCL2, SELE, STAT3, MAPK9, NGF, CASP7, IL2, NFE2L2, S100A9, BTG2, EDN1, H2AX, CD44, COL1A1, MYC, NQO1, PPARG, CDK1, CCNG1,
NPPB, NOS1, PCNA, HSPB1, CITED2, GSR, FCGR2B, RAMP1, BIRC5, FLT1, IKBKB, IL18, PLAT, MGMT, FN1, MAPK14, GJA1, C3, PPARA, DDIT4, SOD1, GUSB, CTSD, RB1, PLA2G4A,
MMP2, TNFRSF10B, CP, ODC1, APAF1, DUSP1, PLAU, TYMS, CTNNB1, BUB3, PTGS1, B2M, CALCA, IL1RN, CHEK2, CCL3, ALB, IGF1, MMP13, CASP4, CXCR4, SPON1, ATF3, PGD, TUBB,
IL12A, BAD, AVP, VIM, NPPA, IGFBP5, PMAIP1, SPARC, SLC22A7, CYCS, BCL2A1, CCL5, ALDH1A1, BNIP3, IL7, GCLC, CASP6, CSF1, S100A8, MYD88, GSK3B, F2, BBC3, CYP1A1, SERPINB2,
GADD45B, CCNG2, S100A4, EGF, PDE4B, ANXA1, PRKCA, ERCC1, MAP2K1, MKI67, NRP1, HSPA8, HSPA5, TFAP2A, CD40LG, NR1I2, G6PD, MBP, UGT1A1, E2F1, ERBB4, SELL, LCN2, SP1, CLU,
CYP2C9, SESN1, CTSL, FGF2, ID2, CTSS, CYP1A2, FOXO3, POMC, KLF6, GADD45G, ASS1, UCP2, TIMP2, PPARGC1A, XRCC1, CCND1, AIFM1, GFRA1, CXCL12, LEP, TMSB4X, HSPA2, TH, PPP1R1B,
CDH1, HSPA1A, TAC1, CD40, TNFAIP3, THBD, TUBA4A, ABCC4, POR, TIMP3, GSTA4, NKAIN1, ACKR3, MARCKS, MTOR, CDKN1B, CCNA2, BDKRB1, CRH, GCLM, RRM2, C1QA, ADD3, TNFSF9, S100P,
TXNIP, SRXN1, GHR, CCNB2, TFPI2, GAMT, DIABLO, FSHB, AXL, MAP2K3, SERPINE2, INSIG1, HMGB2, KLF4, CDKN2A, TGFB2, HSPA1B, FOXO1, THY1, VDR, SLC12A1, S100A11, XRCC5, CD36, SOCS3,
GDF15, TANK, SGK1, UBE2C, PCK1, INS, XDH, CD274, INHBA, CHEK1, TFRC, PTX3, PRLR, CEBPB, AQP1, TAGLN, NES, TAP1, CASP12, CAV1, CTH, FANCG, TCF7L2, PRC1, IGF1R,
FABP4, RIPK2, DHFR, RGS4, E2F3, RPS6KB1, PRKDC, COL1A2, ALDH2, PPARD, NME1, LHB, IL13, GFAP, FYN, IFNB1, TGFBR2, CALR, SRGN, TRIM2, CCNE1, CAPN2, ACTA2, TNFSF11, ERBB3,
HAMP, IGFBP4, NBN, AGT, PRKCE, EP300, PRKCB, MT1A, DKK1, SMAD3, RXRA, PTK2, SIRT1, CLDN1, KRT18, RRM2B, BCL2L2, SAA3P, CYBB, PER2, SERPINH1, ANXA5, IFITM1, TLR2, TGM2,
PRKAA1, PDK1, SRC, KEAP1, SLC7A11, DCN, BTG3, DNMT1, IRS1, CCN1, MYH7, ITGAM, SLC2A1, VLDLR, TNFRSF10A, CXCL5, UNG, CDKN3, JUNB, CDC25B, BDNF, NPY, CYP27B1, IL5, PTEN,
CPE, HSP90B1, SMAD2, GEM, POSTN, BTG1, BECN1, IL3, IL23A, CRYAB, TNFRSF1B, ZFP36L1, APOBEC3C, TNNI3, ALAS2, TFPI, IFRD1, NR1H3, ITPR1, PLAUR, MSMO1, F2RL1, TRIM63, DPYD, CTSB,
HGF, SOCS1, ACADM, ATF4, BCL2L12, ACTB, CPT1A, ATM, GPT, ITGB2, FHL1, VCAN, CDK4, SLC1A5, OAT, PRKCI, BMP4, FOSL1, RGS16, GPR176, FAM171A1, FDFT1, KCNA5, HSP90AA1, SLC29A1,
STAT5A, BSCL2, RRAS, CCL7, KLF2, AOX1, KPNA2, CD86, ISG15, UTP3, PRNP, ADA, MAD2L1, SEPHS2, CREBBP, ERRFI1, GBP1, VWF, HMMR, NFKB2, CYP2E1, HBEGF, CCL20, REN, PDGFRB,
CEBPD, EPCAM, GPAM, PRL, HDAC4, CEBPA, ALOX5, ANXA4, FCGR2A, GZMA, TRPV1, MT2A, TFAM, CD83, CCL4, HERPUD1, H6PD, FANCI, RAD51, ABCA1, PLA2G2A, ADAMTS1, TNFRSF11B, OSBPL10, DBF4,
MKNK2, TAT, ABCB11, RHOA, ANXA2, RARA, CD55, PLA1A, ARHGDIB, RGS1, DUSP2, APEX1, ID3, SKP2, RBM17, FOSL2, AMFR, RAC1, SLC20A1, KNG1, GSTA3, JAK2, CHUK, COL4A2, KAT2B,
SCD, COL4A1, CHI3L1, ARL6IP5, APLN, EMP3, APP, BCL2L11, SESN2, ASNS, TP53I3, HADH, CYP3A5, NCF2, PMP22, ECH1, ANGPTL4, BLM, CD8A, CREB1, LTF, CD38, CCND3, EPOR, NOCT,
JAK1, MAP3K5, HSD17B4, MGST1, SULT1A1, PPP1R15A, SLC2A4, BIRC7, CD24, TPI1, BRCA1, METRN, SLC5A1, MELK, MAOA, EIF4EBP1

Link: http://ctdbase.org/detail.go?type=disease&acc=MESH:D018805
